GO term: adenylate cyclase inhibiting G protein-coupled glutamate receptor activity
Species: Macaca mulatta
Database: Gene Ontology annotations
Description: Combining with glutamate and transmitting the signal across the membrane by activating the alpha-subunit of an associated heterotrimeric G-protein complex to inhibit downstream adenylate cyclase activity.
Identifier: GO:0001640
Synonyms: adenylyl cyclase inhibiting metabotropic glutamate receptor activity
Parent terms: is a G protein-coupled glutamate receptor activity
Child terms with annotated genes: group II metabotropic glutamate receptor activity (2); group III metabotropic glutamate receptor activity (2)
Aspect: molecular function
Evidence codes: IBA biological aspect of ancestor; IEA electronic annotation

Genes annotated directly (1):
- GRIK3 (glutamate ionotropic receptor kainate type subunit 3): enables, IEA

Genes annotated directly: enables, IBA (4):
- GRM1 (glutamate metabotropic receptor 1)
- GRM5 (glutamate metabotropic receptor 5)
- GRM4 (glutamate metabotropic receptor 4)
- GRM6 (glutamate metabotropic receptor 6)

Further genes annotated to more specific terms (4):
GRM2, GRM3, GRM7, GRM8
